Fibroblast, Thyroid, Papillary Thyroid Carcinoma
Homo sapiens, CellMarker 2.0

Cell Ontology: CL:0000057
Papers: Single-cell transcriptomic analysis of the tumor ecosystems underlying initiation and progression of papillary thyroid carcinoma. Nature communications 2021 (PMID 34663816)
Tissue: Thyroid
Condition: Papillary Thyroid Carcinoma

Marker genes (5):
- ACTA2 (actin alpha 2, smooth muscle): experiment (PMID 34663816)
- COL1A2 (collagen type I alpha 2 chain): experiment (PMID 34663816)
- IGFBP7 (insulin like growth factor binding protein 7): experiment (PMID 34663816)
- RGS5 (regulator of G protein signaling 5): experiment (PMID 34663816)
- TAGLN (transgelin): experiment (PMID 34663816)
